Disease: Menorrhagia
Species: Homo sapiens
Database: DisGeNET, all sources
UMLS: C0025323
Class: Pathologic Function

Score 0.1 to 0.3 (33):
F2, F5, F7, F10, F11, F13A1, F13B, FLI1, GP1BA, GP1BB, GP9, INHBA, ITGA2B, ITGB3, KCNC1, MYH9, SERPINE1, PLAU, PRKACG, PRLR, PTPN11, VWF, USP8, HPS5, NBEAL2,
GP6, CDH23, EHMT1, MCM8, HPS4, MCFD2, SLFN14, BLOC1S3

Score below 0.1, mostly text-mined (1):
- FLT4 (fms related receptor tyrosine kinase 4)
